Klippel-Feil syndrome 4
Homo sapiens, Rat Genome Database disease ontology annotations

A Klippel-Feil syndrome that has material basis in homozygous mutation in the MYO18B gene on chromosome 22q12.

Identifier: DOID:0080592
Synonyms: KFS4; Klippel-Feil anomaly-myopathy-facial dysmorphism syndrome; Klippel-Feil syndrome 4, autosomal recessive, with myopathy and facial dysmorphism; Klippel-Feil syndrome 4, autosomal recessive, with nemaline myopathy and facial dysmorphism; MYO18B-related condition; MYO18B-RELATED DISORDERS
Parent terms: is a autosomal recessive disease; is a Klippel-Feil syndrome; is a nemaline myopathy; is a Craniofacial Abnormalities
Evidence codes: IAGP association of genotype and phenotype

Genes annotated directly (1):
- MYO18B (myosin XVIIIB): IAGP from ClinVar; IAGP from OMIM; IAGP from ClinVar PMID:16199547; 3 more
